GO term: regulation of intrinsic apoptotic signaling pathway in response to DNA damage by p53 class mediator
Species: Rattus norvegicus
Database: Gene Ontology annotations
Description: Any process that modulates the frequency, rate or extent of intrinsic apoptotic signaling pathway in response to DNA damage by p53 class mediator.
Identifier: GO:1902165
Parent terms: is a regulation of intrinsic apoptotic signaling pathway in response to DNA damage; is a regulation of intrinsic apoptotic signaling pathway by p53 class mediator
Regulates: regulates intrinsic apoptotic signaling pathway in response to DNA damage by p53 class mediator
Child terms with annotated genes: negative regulation of intrinsic apoptotic signaling pathway in response to DNA damage by p53 class mediator (12); positive regulation of intrinsic apoptotic signaling pathway in response to DNA damage by p53 class mediator (4)
Aspect: biological process
Evidence codes: ISO sequence orthology

Genes annotated directly (1):
- Hnrnpk (heterogeneous nuclear ribonucleoprotein K): acts upstream of or within, ISO

Further genes annotated to more specific terms (16):
Atad5, Bcl2l12, Cd44, Cd74, Ell3, Kdm1a, Knl1, Marchf7, Mif, Muc1, Rpl26, Sirt1, Steap3, Tp73, Triap1, Zfp385a
